GO term: purine nucleoside transmembrane transport
Species: Danio rerio
Database: Gene Ontology annotations
Description: The process in which a purine nucleoside is transported across a membrane. A purine nucleoside is a purine base covalently bonded to a ribose or deoxyribose sugar.
Identifier: GO:0015860
Synonyms: purine nucleoside membrane transport
Parent terms: is a purine-containing compound transmembrane transport; is a nucleoside transmembrane transport
Aspect: biological process
Evidence codes: IEA electronic annotation

Genes annotated directly (1):
- slc25a26 (solute carrier family 25 member 26): involved in, IEA
